# Irbesartan Action Pathway

Organism: Rattus norvegicus
Source: PathWhiz, Enrichment Map gene sets
Note: members projected from human orthologs

Genes (6):
Agt, Gnb1, Ace, Agtr1a, Ren, Gnaq

Identifier: PW000281
